Organism: Homo sapiens
Source: KEA3, Cheng.KSIN library
Content: kinase-substrate interactions compiled by Cheng and colleagues

Substrates (8):
- EIF4G3 (eukaryotic translation initiation factor 4 gamma 3)
- HLCS (holocarboxylase synthetase)
- HSP90AA1 (heat shock protein 90 alpha family class A member 1)
- HSP90AB1 (heat shock protein 90 alpha family class B member 1)
- MDM2 (MDM2 proto-oncogene)
- PLCD4 (phospholipase C delta 4)
- PPP2R5D (protein phosphatase 2 regulatory subunit B'delta)
- ZAP70 (zeta chain of T cell receptor associated protein kinase 70)

Kinase: PNCK (pregnancy up-regulated nonubiquitous CaM kinase)
